# IRF5 (interferon regulatory factor 5)

Organism: Homo sapiens
Source: ChEA3 tissue library, endocrine glands
Content: genes co-expressed with the factor in samples of this tissue

Co-expressed genes (300):
AUNIP, GEMIN2, NPM1P18, RP11-61L23.2, RP3-486I3.4, RP11-571F15.3, HSP90AB7P, EFCAB5, MTND1P9, MPP4, CTB-167G5.6, MLKL, ZFP42, GTF2IP11, ITK, HAT1, ALPP, TYRO3, IFT56, XXBAC-BCX105G6.12, RP11-44D5.1, ZNF382, PPP5C, UBE2L5, GAPDHP1,
RP11-339A7.1, FAM177A1, THOC5, TMEM88, NLRC3, RP11-339B9.1, TRIM46, RP11-229P13.2, AK7, SWSAP1, TMEM130, TUBB4AP1, AL354828.2, SDR42E1, RP11-307A17.2, SEC14L4, LA16C-431H6.6, KNG1, RP11-232D9.2, ENTR1P2, SERPINI2, RBP5, POU2AF1, XTBD1P1, RP11-815J4.5,
GXYLT1P2, CCT6P2, AC073464.4, NCF1, CYP2B7P, NELL1, HUNK, ZFR2, ACTG1P11, ACTG1P2, CFL1P2, RP11-23J18.1, CSNK1A1L, UGT3A1, ORM2, DOCK8-AS1, HIGD1AP1, MYCBPAP, EEF1A1P6, GYPC, GAPDHP68, ENKUR, CCL23, FBXW4P1, AC005019.2,
CLXN, HOXB8, AC005281.1, RPL6P27, AC013474.4, EEF1GP8, RP11-506B6.7, SYN3, ANPEP, PIWIL3, AP003068.18, HNRNPA1P17, ZDHHC8BP, MED15P9, MTCO3P13, TCF23, ZNF599, RPL8P2, FIS1, RASSF1, AP000281.1, PRAM1, ESR2, LY9, TANGO6,
NPHP1, TFR2, MDS2, STEEP1, EXOC3L2, CNOT7P1, DZIP1, VAMP5, DCX, MGC2752, TLCD4-RWDD3, UBBP4, CTC-454I21.3, TMEM145, ARMC9, CAPN13, ZNF710, RPLP0P2, AL356289.1, SDHD, PSMG4, RP4-635E18.9, FTH1P23, CDRT4, AHSA1,
ASZ1, EEF1A1P12, RP11-1012A1.4, GRM7, RPL23AP43, AP002381.2, CHST9, HNRNPA1P6, RPL3P2, CTD-2245F17.3, SRP9P1, SERTAD3, KRABD4, GALNT13, CTD-2086L14.1, MCUB, ZIK1P1, RP11-3K16.1, RP11-586D19.1, ZNF583, GIMAP7, RP11-96L14.7, CLEC18A, GSTA9P, ZSWIM7,
SLC25A38, BRD7P2, PSMD10P2, FAM227A, VENTXP4, TUBG2, COLEC12, DDTL, RPL7P47, ANAPC11, IFITM3, EGFL8, GRK7, TLCD2, ZNF257, HSP90AB2P, UTP4, ZNF527, ZNF114, EGFL7, TNFRSF13C, C5AR1, FOXI3, RNF157, TOX3,
RPS4XP22, KLHL30, CENPK, RP11-644F5.10, CPSF4, AL353662.1, PDRG1, USP4, ZSCAN10, SIAH2, ZNF556, RP3-403A15.5, HMGN2P46, TMEM213, XRCC1, PHLDB3, RHBG, FBXO48, STX18, RWDD3, MTCYBP18, ELP6, GALNT6, OLA1P3, PTK6,
PTCHD1, CCDC159, EEF1A1P4, ZCCHC17, MAMDC4, BNIP3P37, RP11-544A12.5, PLCXD1, TSLIG3C, ZNF713, TOMM7, ODCP, ARRDC1, LHFPL5, ZNF470, DMBX1, KIF6, ZNF101, TMEM185A, DTWD2, RP11-673C5.1, RBM43, SIVA1, RP11-705C15.2, HDIP1,
LRRD1, NOSIP, TMEM116, RP11-314N13.10, HES2, NPM1P33, TDRD1, LAX1, GDF9, FAM180B, CCDC62, MTCO1P40, FAM110D, ZNF850, NPM1P34, ISG15, DCAF4L1, FAM78A, MTRNR2L3, POLR3K, HAP1, BBS5, CFHR1, FFAR4, ZNF568,
ANKLE1, CH17-60O17.11, IGHVII-44-2D, NDUFS8, ZNF19, SLC25A5P1, MOCS3, CCDC198, NUDT16L1, LIAS, NAIF1, UIMC1, ENTR1, CTD-3105H18.18, RAB3A, PRMT2IP, RAB42, FAXC, TMIGD2, NETO2, TMOD2, FRG2C, SURF2, XTBD1, PEX16,
RP5-859M6.1, RP11-777J24.1, XKR4, CDHR4, MAGEB10, TCP11L1, METTL2B, AC019050.1, EPM2A, INHBE, C5AR2, AC008746.10, TRAV11, TTPA, RPL3P6, RP11-449J3.3, IGHD3-22, IGHVIII-2-1, AC025335.1, CTB-10G5.1, FAM131A, RP11-140K17.2, IGHV8-51-1, IGKV2-19, KRTAP4-5
